microRNA set: ANKRD18A
Species: Homo sapiens
Database: miEAA, NPInter precursor

microRNAs (1):
hsa-mir-320a
